Organism: Mus musculus (genes given as human orthologs)
Source: Harmonizome dataset MPO Gene-Phenotype Associations
Set type: phenotype
Association: gene-phenotype associations from phenotyping studies of knockout mice
Measurement: association by various assays depending on phenotype

Genes (43):
ATM, BID, BRCA1, BRCA2, CCNG1, CDKN1A, CHEK2, COPS6, ERC1, EWSR1, FUS, GPX4, H2AX, HMGN1, ING1, IP6K2, JAM2, KCNJ8, KITLG, KMT2E, MCPH1, MDC1, MDM2, MDM4, MRE11,
MUS81, NBN, NOS2, PARG, PARP1, PARP2, PER2, PMAIP1, PRKDC, PTCH1, RASSF1, RNF8, RPL27A, SNAI2, TP53, TP53BP1, UIMC1, USP1

Set: abnormal mortality induced by ionizing radiation
anomaly in the sensitivity to doses of ionizing radiation that include ultraviolet light, X-rays, or gamma rays, resulting in death (Mammalian Phenotype Ontology, MP_0020149)
Link: http://www.informatics.jax.org/searches/Phat.cgi?id=MP:0020149
